# CCUAUGG

Organism: Gallus gallus
Source: miEAA, miRBase Seed family mature

microRNAs (1):
- gga-miR-146b-3p
